# centriole

Organism: Drosophila melanogaster
Source: FlyBase phenotype annotations (phenotypic class, or the anatomical structure affected)

Genes whose perturbation gives this phenotype (42):
- ana2 (anastral spindle 2): ana2<Ubi.N.GFP> PMID:20123993
- ana3 (anastral spindle 3): ana3<SH0558> PMID:19948479
- asl (asterless): asl<mecD> (female, pharate adult stage) PMID:27185836; asl<1> PMID:17935995; asl<mecD> (larval stage) PMID:27185836; 2 more
- Atat (alpha-tubulin acetylase): Atat<MI10200> PMID:32589908
- Bug22 (Basal body up regulated gene 22): Bug22<KO> PMID:24414207
- Cby (Chibby): Cby<c.121delC> (spermatogenesis) PMID:38442096
- Cdk1 (Cyclin-dependent kinase 1): Cdk1<A171T> PMID:12456723
- Cep135 (Centrosomal protein 135kDa): Cep135<c04199> (progressive) PMID:22976301
- Cep290 (Centrosomal protein 290kDa): Cep290<mecH> PMID:25447994
- Cep97 (Centrosomal protein 97kDa): Cep97<Δ> PMID:32589908; Cep97<LL01167> (adult stage) PMID:27185836; Cep97<Δ> (spermatogenesis) PMID:37729913
- CG10137 (uncharacterized protein): Cep104<Δ> (spermatogenesis) PMID:37729913; Cep104<Ubi.GFP> (spermatogenesis) PMID:37729913
- CG42699 (uncharacterized protein): Cep162<1> (spermatogenesis) PMID:38442096
- chb (chromosome bows): chb<v40>
- cnn (centrosomin): cnn<HK21> PMID:19293139; cnn<f04547> PMID:21145745
- Cp110 (Centriolar coiled coil protein 110kDa): Cp110<Δ> (adult stage) PMID:27185836; Cp110<S.Ubi-p63E.mGFP6> PMID:24297749; Cp110<L.Ubi-p63E.mGFP6> PMID:24297749; 3 more
- dhd (deadhead): dhd<J5> (maternal effect) PMID:27876811
- dila (dilatory): dila<1> (spermatogenesis) PMID:38442096
- DZIP1 (DZIP1): DZIP1<1> (spermatogenesis) PMID:31821146
- Fam92 (Fam92): Fam92<1> (spermatogenesis) PMID:31821146
- ff6 (ff6): ff6<ff6> PMID:11785288
- Gorab (Golgin, RAB6 interacting): Gorab<1> (decreased number, larval stage) PMID:33704067; Gorab<1> (adult stage) PMID:29892014; Gorab<2> (decreased number, larval stage) PMID:33704067
- Grip91 (Gamma-tubulin ring protein 91): Grip91<1> PMID:11124805
- HDAC6 (Histone deacetylase 6): HDAC6<KO> PMID:32589908
- Hyls1 (Hyls1 centriolar and ciliogenesis associated): Hyls1<56> PMID:32509774
- hyx (hyrax): hyx<HT622> (somatic clone) PMID:36223339
- Klp10A (Kinesin-like protein at 10A): Klp10A<ThbA> PMID:24297749; Klp10A<ThbA> (adult stage, male) PMID:27764551
- Klp61F (Kinesin-like protein at 61F): Klp61F<06345> PMID:9067597; Klp61F<07012> PMID:9067597
- Mbs (Myosin binding subunit): Mbs<03802> (germline clone) PMID:20542024
- mio (missing oocyte): mio<2> PMID:21521741
- Myt1 (Myt1): Myt1<1> (adult stage, male) PMID:27170181
- Nup44A (Nucleoporin at 44A): Nup44A<Δ15> PMID:21521741
- Poc1 (Proteome of centrioles 1): Poc1<c06059> (adult stage, male) PMID:28094036; Poc1<W87X> (adult stage, male) PMID:28094036; Poc1<k245> (adult stage, male) PMID:28094036; 2 more
- Rae1 (Rae1): Rae1<Z5584> PMID:23788425
- Rcd4 (Reduction in Cnn dots 4): Rcd4<2> (absent, male) PMID:32543652
- SAK (Sak kinase): SAK<Ubi.P.GFP> PMID:17475495; SAK<Ubi.P.GFP> PMID:24297749; SAK<c06612> (third instar larval stage) PMID:29500190; 7 more
- salto (salto): salto<1> (spermatogenesis) PMID:30601696
- Sas-6 (Spindle assembly abnormal 6): Sas-6<c02901> (absent, larval stage) PMID:33704067; Sas-6<Ubi.P.GFP> PMID:20123993; Sas-6<Ubi.P.GFP> PMID:17475495; 4 more
- Sgt1 (suppressor-of-G2-allele-of-skp1): Sgt1<c01268> PMID:19131964
- Sirt2 (Sirtuin 2): Sirt2<5B-2-35> PMID:32589908
- spd-2 (spindle defective 2): spd-2<G20143> (ectopic)
- stg (string): stg<2> PMID:10613895
- Topors (Topoisomerase I-interacting protein): Topors<f05115> (male limited) PMID:21900273
